# ZNF395 (zinc finger protein 395)

Organism: Homo sapiens
Source: ChEA3 tissue library, lymphatic
Content: genes co-expressed with the factor in samples of this tissue

Co-expressed genes (300):
POU2F2, PAX5, RP11-330H6.5, PRKCB, SYK, RP11-876N24.1, ST6GAL1, SWAP70, DUSP22, GGA2, CHD7, CLEC17A, JADE2, BTK, GAPT, FCHSD2, BOD1L1, CD22, IL24, RALGPS2, BLK, GM2A, CBFA2T3, OSBPL10, GRK3,
CD180, LYN, STAT6, FCMR, MARF1, UIMC1, DDX42, IKZF3, NPM1P25, SPIB, HLA-DMB, TLR6, CD37, RUFY1, CD79B, ZNF860, RAPGEF1, ING1, TLR10, MS4A1, ANKRD13A, HNRNPUL2, ATP2A3, WNT10A, SP140,
LTO1, GRAPL, POU2AF1, SNX29P1, DENND5B, ZNF821, BCL2, PLD4, TTC21A, QSOX2, LPAR5, KDM4B, RAB30, TCF3, TBC1D1, TMEM268, SEL1L3, RUBCNL, TBC1D9, MFHAS1, CD79A, PTPRJ, TAF15, BANK1, ADD2,
CYB561A3, HLA-DOA, RUNDC1, RERE, ARL11, TNFRSF13C, USP7, VHL, TRAK1, PLEKHA2, HLA-DRA, FAM177B, ZNF397, TMEM131, SEMA7A, KDM2B, ZNF804A, CHMP7, ARHGAP24, SIDT1, USP6NL, ZC3H12D, SART1, RBBP6, DGKG,
CCDC50, SEPTIN9, MS4A14, SCAF8, ADD1, FBRS, ZNF439, ANKRD11, CD74, SETD1A, PRR36, IQSEC1, NGLY1, HNRNPH1P1, NCF1B, LARGE2, CARMIL2, HNRNPDL, VAV1, OR56B1, TAF8, FABP7P1, SETBP1, CYBB, SMARCC1,
PPFIBP2, UBXN7, ZC3H18, GDF11, FOXO1, SNN, DAPP1, ICOSLG, PRAG1, CDK13, FBXO11, WDFY4, KDM3B, ETS1, PLEKHG1, PLEKHG2, TNRC6A, ACIN1, TLE3, TMT1A, TFEB, MIOS, BLNK, CLECL1, PPP1R17,
ARHGEF2, SUDS3, CNR2, ZSCAN29, SLC2A11, H2AB2, PDCL3P4, PLEKHF2, SIT1, LL22NC03-22A12.9, ZBTB12, FCRL1, SIPA1L3, DDI2, SDK2, SAFB2, PDCD7, PCF11, SOX11, NIPA1, TLR7, COL19A1, TAF4B, BASP1, EHD3,
EHBP1L1, HNRNPD, CDK14, ZNF740, CD72, YTHDC1, BCAS4, OR52B3P, SRRM2, IQCN, HNRNPH1, STRBP, MPHOSPH8, SEC62, MTSS1, ZNF532, PRR12, STIM2, SMIM14, HLA-DOB, GAB2, TRIM60P18, OSBPL11, E2F5, FCRL2,
ZNF101, MLLT6, CD83, ELK4, RBM17, TP53I11, CARD11, IFNLR1, FADS3, LHX2, UPF3A, ANP32A, TNFRSF13B, CDV3, TUNAR, TBC1D27P, TRIM38, HLA-DPB1, RP11-756G12.1, CD19, GMIP, MARCHF1, HLA-DQA1, BRD4, RP11-379K17.5,
SIDT2, SBF1, RP13-395E19.4, FBRSL1, HLA-DQB1, BHLHE41, MAP3K14, TGIF2, SETD5, RP11-310H4.6, RABEP2, CARNS1, CTCF, LOC100421166, FMNL3, KLHL14, BCL11A, WNT3, CNTRL, SECISBP2, ZNF865, PRSS42P, KLF8, BTNL2, IRF4,
FCGR2B, AC097721.1, NIBAN3, HLA-DRB1, CXXC5, NUAK2, TLR9, ZNF853, PBX2, MARK3, CTA-150C2.20, IFNGR2, PIK3C2B, RP4-816N1.8, MEX3C, CYFIP2, ZBTB18, ADNP, CCDC191, SFPQ, DGKD, CYTH1, ANKHD1, SNX29P2, AKAP8,
FNBP4, ITPR1, PRPF3, PLEKHG7, NEUROG3, BTBD6P1, POU2F1, CDCA7L, TRAF4, ARHGAP25, UGT8, RHOH, PRKCE, GPCPD1, KCNH8, BAZ2A, RASGRF1, ELL3, KLHL36, FTH1P2, USP27X, BICD2, RAB11FIP4, CTD-2509G16.3, EBF1
